Organism: Homo sapiens
Source: TransmiR v3, ChIP-seq

Level 1: binding at a predicted promoter (7):
- hsa-mir-153-1
- hsa-mir-4503
- hsa-mir-12136
- hsa-mir-7-3
- hsa-mir-7161
- hsa-mir-4793
- hsa-mir-5704

Level 2: binding at a promoter supported by high-throughput data (2):
hsa-mir-1253, hsa-mir-4485

Transcription factor: SP140L (SP140 like nuclear body protein)
